Organism: Homo sapiens
Source: Enrichr library Achilles fitness
Set type: genes whose shRNA knockdown changes the fitness of a cancer cell line more than in other lines
Resource: http://www.broadinstitute.org/achilles

Fitness increased (25):
- DNAJC10 (DnaJ heat shock protein family (Hsp40) member C10)
- FBH1 (F-box DNA helicase 1)
- TRIM7 (tripartite motif containing 7)
- UHMK1 (U2AF homology motif kinase 1)
- EED (embryonic ectoderm development)
- CASP8 (caspase 8)
- CIB4 (calcium and integrin binding family member 4)
- BCL2L1 (BCL2 like 1)
- IFNA6 (interferon alpha 6)
- WFDC11 (WAP four-disulfide core domain 11)
- AVIL (advillin)
- YWHAZ (tyrosine 3-monooxygenase/tryptophan 5-monooxygenase activation protein zeta)
- ABAT (4-aminobutyrate aminotransferase)
- TRPV5 (transient receptor potential cation channel subfamily V member 5)
- FRK (fyn related Src family tyrosine kinase)
- LILRA3 (leukocyte immunoglobulin like receptor A3)
- NDUFB3 (NADH:ubiquinone oxidoreductase subunit B3)
- MITF (melanocyte inducing transcription factor)
- GALK2 (galactokinase 2)
- IFNA10 (interferon alpha 10)
- CTNNB1 (catenin beta 1)
- UBC (ubiquitin C)
- POLR3G (RNA polymerase III subunit G)
- SLC25A12 (solute carrier family 25 member 12)
- CXCR6 (C-X-C motif chemokine receptor 6)

Fitness decreased (117):
- EEF1A1 (eukaryotic translation elongation factor 1 alpha 1)
- EIF2S2 (eukaryotic translation initiation factor 2 subunit beta)
- TACC3 (transforming acidic coiled-coil containing protein 3)
- RPN1 (ribophorin I)
- POP5 (POP5 ribonuclease P/MRP subunit)
- UBR5 (ubiquitin protein ligase E3 component n-recognin 5)
- ZNF658 (zinc finger protein 658)
- RPS6 (ribosomal protein S6)
- NUP58 (nucleoporin 58)
- TRIM49D2 (tripartite motif containing 49D2)
- RFC2 (replication factor C subunit 2)
- USPL1 (ubiquitin specific peptidase like 1)
- SMC1A (structural maintenance of chromosomes 1A)
- RPAP1 (RNA polymerase II associated protein 1)
- PEX5 (peroxisomal biogenesis factor 5)
- CWC22 (CWC22 spliceosome associated protein)
- ATP6V1B2 (ATPase H+ transporting V1 subunit B2)
- MED14 (mediator complex subunit 14)
- RRM2 (ribonucleotide reductase regulatory subunit M2)
- TRIM48 (tripartite motif containing 48)
- ABCB7 (ATP binding cassette subfamily B member 7)
- GTSE1 (G2 and S-phase expressed 1)
- SNRPD1 (small nuclear ribonucleoprotein D1 polypeptide)
- CHRNB1 (cholinergic receptor nicotinic beta 1 subunit)
- MMP28 (matrix metallopeptidase 28)
- AP2S1 (adaptor related protein complex 2 subunit sigma 1)
- NUP54 (nucleoporin 54)
- RBBP4 (RB binding protein 4, chromatin remodeling factor)
- PAFAH1B1 (platelet activating factor acetylhydrolase 1b regulatory subunit 1)
- RPS12 (ribosomal protein S12)
- THOC7 (THO complex subunit 7)
- EXOSC8 (exosome component 8)
- GAK (cyclin G associated kinase)
- PSMD12 (proteasome 26S subunit, non-ATPase 12)
- CARS1 (cysteinyl-tRNA synthetase 1)
- SRRM1 (serine and arginine repetitive matrix 1)
- KAT8 (lysine acetyltransferase 8)
- STAT6 (signal transducer and activator of transcription 6)
- POLR2K (RNA polymerase II, I and III subunit K)
- PRPF38B (pre-mRNA processing factor 38B)
- TRIM53AP (tripartite motif containing 53A, pseudogene)
- PSMB6 (proteasome 20S subunit beta 6)
- ACTB (actin beta)
- RNF168 (ring finger protein 168)
- RAC1 (Rac family small GTPase 1)
- ACO2 (aconitase 2)
- RNPS1 (RNA binding protein with serine rich domain 1)
- PPP1R12A (protein phosphatase 1 regulatory subunit 12A)
- SULT1C4 (sulfotransferase family 1C member 4)
- RAB10 (RAB10, member RAS oncogene family)
- SNRPB (small nuclear ribonucleoprotein polypeptides B and B1)
- PPIL1 (peptidylprolyl isomerase like 1)
- CTR9 (CTR9 component of Paf1/RNA polymerase II complex)
- ATP5MF-PTCD1 (ATP5MF-PTCD1 readthrough)
- PSMC2 (proteasome 26S subunit, ATPase 2)
- SRSF3 (serine and arginine rich splicing factor 3)
- GTPBP4 (GTP binding protein 4)
- GTF2A1L (general transcription factor IIA subunit 1 like)
- NAA15 (N-alpha-acetyltransferase 15, NatA auxiliary subunit)
- RUVBL1 (RuvB like AAA ATPase 1)
- PSMD13 (proteasome 26S subunit, non-ATPase 13)
- ZNF658B (zinc finger protein 658B (pseudogene))
- HNRNPK (heterogeneous nuclear ribonucleoprotein K)
- PTPN11 (protein tyrosine phosphatase non-receptor type 11)
- ANTXR2 (ANTXR cell adhesion molecule 2)
- MYL12B (myosin light chain 12B)
- URM1 (ubiquitin related modifier 1)
- COPA (coat protein complex I subunit alpha)
- CASP8AP2 (caspase 8 associated protein 2)
- PRPF8 (pre-mRNA processing factor 8)
- RAN (RAN, member RAS oncogene family)
- FIP1L1 (factor interacting with PAPOLA and CPSF1)
- CRADD (CARD and death domain containing adaptor protein)
- ASNS (asparagine synthetase (glutamine-hydrolyzing))
- CKAP5 (cytoskeleton associated protein 5)
- SEC24B (SEC24 homolog B, COPII component)
- LOC442028 (uncharacterized LOC442028)
- IK (IK cytokine)
- IL20 (interleukin 20)
- EIF2B3 (eukaryotic translation initiation factor 2B subunit gamma)
- MYCBP2 (MYC binding protein 2)
- GPN3 (GPN-loop GTPase 3)
- CTNNBL1 (catenin beta like 1)
- ATP6V0C (ATPase H+ transporting V0 subunit c)
- ARHGEF1 (Rho guanine nucleotide exchange factor 1)
- NUP214 (nucleoporin 214)
- SNRPA (small nuclear ribonucleoprotein polypeptide A)
- URI1 (URI1 prefoldin like chaperone)
- PMPCA (peptidase, mitochondrial processing subunit alpha)
- EIF4E (eukaryotic translation initiation factor 4E)
- ZNF420 (zinc finger protein 420)
- POLR2B (RNA polymerase II subunit B)
- CLNS1A (chloride nucleotide-sensitive channel 1A)
- PSMC4 (proteasome 26S subunit, ATPase 4)
- TFRC (transferrin receptor)
- SATL1 (spermidine/spermine N1-acetyl transferase like 1)
- MAD2L1 (mitotic arrest deficient 2 like 1)
- NUP205 (nucleoporin 205)
- PCDH15 (protocadherin related 15)
- ERCC2 (ERCC excision repair 2, TFIIH core complex helicase subunit)
- PSMD3 (proteasome 26S subunit, non-ATPase 3)
- PRPF3 (pre-mRNA processing factor 3)
- SIN3A (SIN3 transcription regulator family member A)
- BTG2 (BTG anti-proliferation factor 2)
- MYL12A (myosin light chain 12A)
- SMU1 (SMU1 DNA replication regulator and spliceosomal factor)
- GTF2F1 (general transcription factor IIF subunit 1)
- NCBP2 (nuclear cap binding protein subunit 2)
- IGFBP5 (insulin like growth factor binding protein 5)
- GTF3A (general transcription factor IIIA)
- SMARCA4 (SWI/SNF related BAF chromatin remodeling complex subunit ATPase 4)
- PSMC5 (proteasome 26S subunit, ATPase 5)
- EBNA1BP2 (EBNA1 binding protein 2)
- CCNL1 (cyclin L1)
- TXN (thioredoxin)
- POLR2A (RNA polymerase II subunit A)
- DDX51 (DEAD-box helicase 51)

Set: TE10-oesophagus
